microRNA set: Scamp3
Species: Mus musculus
Database: miEAA, NPInter mature

microRNAs (14):
mmu-miR-149-5p, mmu-miR-187-3p, mmu-miR-1a-3p, mmu-miR-204-5p, mmu-miR-205-5p, mmu-miR-206-3p, mmu-miR-219a-5p, mmu-miR-330-5p, mmu-miR-376c-3p, mmu-miR-423-3p, mmu-miR-543-3p, mmu-miR-6349, mmu-miR-6382, mmu-miR-6921-5p
